Organism: Canis lupus familiaris
Source: Gene Ontology annotations
Aspect: molecular function
Evidence codes: IBA biological aspect of ancestor; IEA electronic annotation; ISS sequence or structural similarity

Genes annotated directly (3):
- ADRA1A (adrenoceptor alpha 1A): enables, IEA; IBA; ISS
- ADRA1B (adrenoceptor alpha 1B): enables, IEA; IBA
- ADRA1D (adrenoceptor alpha 1D): enables, IEA; IBA

GO term: alpha1-adrenergic receptor activity
Combining with epinephrine or norepinephrine to initiate a change in cell activity via activation of a G protein, with pharmacological characteristics of alpha1-adrenergic receptors; the activity involves transmitting the signal to the Gq alpha subunit of a heterotrimeric G protein.
Identifier: GO:0004937
Synonyms: alpha1 adrenoceptor
Parent terms: is a alpha-adrenergic receptor activity
